Organism: Schizosaccharomyces pombe
Source: Gene Ontology annotations
Aspect: cellular component
Evidence codes: IEA electronic annotation

Genes annotated directly: part of, IEA (4):
pep3 SPOM_SPAC16A10.03C vps11 vps16

Further genes annotated to more specific terms (39):
bet3, bet5, cog1, cog2, cog3, cog4, cog5, cog6, cog8, drp1, exo70, exo8, pof6, sec10, sec15, sec3, sec39, sec5, sec6, sec8, tca17, trs120, trs130, trs20, trs23,
trs31, trs33, trs65, trs8501, trs8502, vam6, vps3, vps33, vps41, vps51, vps52, vps53, vps54, vps8

GO term: vesicle tethering complex
Any protein complex that plays a role in vesicle tethering.
Identifier: GO:0099023
Parent terms: is a protein-containing complex
Child terms with annotated genes: exocyst (9); GARP complex (4); COG complex (7); TRAPP complex (12); HOPS complex (7); CORVET complex (6); Dsl1/NZR complex (2)
